IRX2 (iroquois homeobox 2)
Homo sapiens, GTRD 20.06

Method: at least one ChIP-seq meta-cluster of the factor in the promoter, -1000 to +100 bp from the transcription start site

Bound genes (258):
KLHDC4, CRACR2B, NEK8, UBE2QL1, AC116021.1, PDP2, SCNN1B, SELENOF, MFSD6, PDE4A, TARS1, PKM, TRIM52, PEAK1, ENSG00000268364, PTMA, HACL1, TMEM69, UQCRC2, ENSG00000158747, ANKRD24, PRMT5, NUDT2, SCAMP5, GOLIM4,
ODR4, MPIG6B, GET3, PFKM, ENSG00000278144, SNHG21, RUNDC3B, LEKR1, ZFAS1, MGAT1, PRKACA, HOXA3, BTD, SKAP2, RPL5, THRAP3, NR1H2, MRPL51, MYO5B, RMI1, MRPL20-AS1, SEC22C, SUPT4H1, ACTR2, OR5BS1,
SF3B3, CHIC2, HSPG2, LSM5, CCDC163, EMSY-DT, DNAJC30, CIRBP, ANKIB1, RPS2P54, AC023509.3, DLG2, DYRK2, TRIM69, ANXA2, KRIT1, TPM1, ATM, GDAP2, ZNFX1, ADPGK, SP8, NSD3, ENSG00000169075, FAM222A-AS1,
ITGB8, COPS5, ENSG00000258010, ZNF391, OCIAD1, CBX5, ZNF408, MEPCE, NCDN, RPL41, AVL9, TNPO3, GATA6, DPH6, APTX, IFRD1, DTX4, EMSY, ZHX3, PROSER1, AC127002.2, ENSG00000277599, IKZF4, BBX, GRHL3,
CDCA3, FAM3D, ENSG00000261553, ENSG00000248275, TPI1P2, NCAPD2, AC023794.6, PSMC2, RAB5B, NPAT, GHDC, ZFAND6, UEVLD, ENSG00000237092, ENSG00000232298, NOL3, LINC00908, LOC105274304, RNF44, ZNF219, TCHP, MBD6, ENSG00000274760, CSTF3, TMCC3,
LOC124904642, FYTTD1, ENSG00000278050, GON4L, UCHL3, JAML, C1QA, AP5Z1, PLA2G6, KRT8, AL365356.4, PSORS1C1, MOV10, VPS41, COG4, AC005614.1, SHISA5, CCDC146, C2CD3, BX284668.6, ZCWPW1, SET, ARPP19, DGLUCY, AHR,
CHMP2B, ENSG00000239523, TPR, CTDSPL2, HS2ST1, KLRG1, RN7SKP10, ENSG00000272801, SH3BGRL3, MCOLN1, EXTL2, CSTF3-DT, FAM131C, DENND6B, CDC23, HNRNPK, SERF2, NIPAL1, EAF1, MIP, TCP11L2, SLC31A1, COX10-DT, DBF4B, DHX8,
POP4, ZNF780A, CDIN1, HACD2, IL20RB, CEP83, ADPGK-AS1, CSPP1, DGKA, STAT6, ZNF585B, TLCD1, USP53, KIAA0319L, CTTNBP2, MEIS1, CIRBP-AS1, TRIM25, STARD5, CLIC1, FHIP2B, CNOT4, BRAP, GORASP1, TMEM248,
NEAT1, HSPA4, HSP90AB1, MALAT1, SRP9, AC007950.2, ZMIZ1-AS1, PRAG1, ZCCHC8, AL354707.1, HNRNPL, NPNT, LINC02983, TBC1D10B, MTERF1, ENSG00000273433, USP5, PCNX4-DT, PTPA, PSME3IP1, ENSG00000259595, RPS11, GPBP1L1, WSB2, MYL11,
CCNH, SYCP3, EFCAB5, CDK9, ANKRD13D, ABHD10, HNRNPA1, INO80, LOC124901405, SLC38A1, SNORD12C, MIR4795, PIGK, PGBD4, TARBP2, USP3, MMACHC, ATP6V0B, UBC, ZNF652-AS1, FASTKD4, GFOD2, RUBCN, COX10, PCNX4,
KNL1, GLI1, ANKFN1, DLL3, XPC, HR, HMG20A, PEX11B
